# developmental and epileptic encephalopathy 3

Organism: Xenopus tropicalis
Source: Alliance of Genome Resources disease annotations
Evidence codes: IEA electronic annotation

A developmental and epileptic encephalopathy characterized by onset in the first months of life of erratic, typically myoclonic, refractory seizures that has material basis in homozygous or compound heterozygous mutation in the SLC25A22 gene on chromosome 11p15.

Associated genes (1):
- slc25a22 (solute carrier family 25 (mitochondrial carrier: glutamate), member 22): implicated via orthology, IEA based on SLC25A22 (Hsa)

Identifier: DOID:0080440
Synonyms: DEE3; early infantile epileptic encephalopathy 3; EIEE3; neonatal myoclonic epilepsy with suppression-burst pattern; SLC25A22-RELATED DISORDER
Parent terms: is a early infantile epileptic encephalopathy; is a autosomal recessive disease; is a developmental and epileptic encephalopathy; is a early myoclonic encephalopathy
